# mitotic spindle astral microtubule end

Organism: Sus scrofa
Source: Gene Ontology annotations
Aspect: cellular component
Evidence codes: IEA electronic annotation

Any microtubule end that is part of a mitotic spindle astral microtubule.

Genes annotated directly (2):
- MAPRE3 (microtubule associated protein RP/EB family member 3): located in, IEA
- MISP (mitotic spindle positioning): colocalizes with, IEA

Identifier: GO:1905721
Synonyms: mitotic spindle astral microtubule tip
Parent terms: is a microtubule end; part of mitotic spindle astral microtubule
